# pericentric heterochromatin formation

Organism: Candida parapsilosis CDC317
Source: Gene Ontology annotations
Aspect: biological process
Evidence codes: IEA electronic annotation

The compaction of chromatin located adjacent to the CENP-A rich centromere 'central core' and characterized by methylation of histone H3K9, into heterochromatin, resulting in the repression of transcription at pericentric DNA.

Genes annotated directly (3):
- HST2 (histone deacetylase): acts upstream of or within, IEA
- HST3 (NAD-dependent histone deacetylase): acts upstream of or within, IEA
- SIN3 (transcriptional regulator): acts upstream of or within, IEA

Identifier: GO:0031508
Synonyms: centromere chromatin silencing; centromeric heterochromatin biosynthesis; centromeric heterochromatin formation; centromeric silencing; chromatin silencing at centromere; heterochromatic silencing at centromere
Parent terms: is a constitutive heterochromatin formation
